# pantetheine-phosphate adenylyltransferase activity

Organism: Mus musculus
Source: Gene Ontology annotations
Aspect: molecular function
Evidence codes: IBA biological aspect of ancestor; IDA direct assay; IEA electronic annotation; IMP mutant phenotype; ISO sequence orthology

Catalysis of the reaction: ATP + pantetheine 4'-phosphate = 3'-dephospho-CoA + diphosphate.

Genes annotated directly (1):
- Coasy (Coenzyme A synthase): enables, IDA PMID:11980892; IDA (part of coenzyme A biosynthetic process) PMID:11980892; IMP PMID:11980892; IEA; 3 more

Identifier: GO:0004595
Synonyms: ATP:pantetheine-phosphate adenylyltransferase activity; phosphopantetheine adenylyltransferase activity
Parent terms: is a adenylyltransferase activity
